Set: SSE1
Species: Saccharomyces cerevisiae
Database: YeastEnrichr library PPI Hubs BioGRID 2018
Set type: interaction partners of the named gene

Genes (151):
ACS2, AIP1, AIP5, AKL1, APOB, ARO8, ASC1, ASR1, ATG27, AYR1, BRE5, BSP1, BUD17, BUD3, CBP4, CCT6, CDC20, CDC27, CDC43, CHC1, COQ8, COQ9, CSE4, CYS4, DBP10,
DEF1, DHH1, DPP1, DSN1, EAF6, ECM29, EMW1, ERG4, ERV14, ERV29, ESA1, FAS2, GIP3, GIS2, GPP1, GRX5, GYP5, HBT1, HCM1, HSP42, HSP82, HSPA4, HSPA8, IRA2, IRC22,
IVY1, KAP95, KAR2, KIN2, LAS17, LSM1, MDFI, MET5, MLP2, MSH1, MSK1, MTG2, MUM2, MYO1, NAB2, NAM2, NAM7, NCP1, NDC80, NOC4, NPA3, NPL3, NUP60, NYV1, ORC4,
PAT1, PGI1, PHO85, PIC2, PMP1, POL1, POM152, PPH22, PRE1, PSA1, PST2, QRI1, RAP1, REB1, RLP7, RPF2, RPN10, RPN11, RPN3, RPN7, RPS0B, RPT1, RPT5, RSC3, RSC8,
RTN1, RTS1, RTT10, RVB1, RVB2, SAM50, SAN1, SBP1, SCD6, SEC10, SEC20, SET4, SGT2, SIS1, SKI3, SLT2, SMT3, SOV1, SPS1, SSA1, SSA2, SSA4, SSB1, SSB2, SSE1,
SSE2, STI1, SUP35, SWP1, TAZ1, TDH2, TFA2, TFB4, TFC6, THP3, TIF6, TMA46, TOM1, TPO3, TSA1, UBA2, UBC, UBP3, USO1, VID24, VID30, VRL1, YDJ1, YHB1, YIG1,
YMD8
